nuclear lamina
Rattus norvegicus, Gene Ontology annotations

The fibrous, electron-dense layer lying on the nucleoplasmic side of the inner membrane of a cell nucleus, composed of lamin filaments. The polypeptides of the lamina are thought to be concerned in the dissolution of the nuclear envelope and its re-formation during mitosis. The lamina is composed of lamin A and lamin C filaments cross-linked into an orthogonal lattice, which is attached via lamin B to the inner nuclear membrane through interactions with a lamin B receptor, an IFAP, in the membrane.

Identifier: GO:0005652
Parent terms: is a cellular anatomical structure; part of nuclear envelope; part of nuclear periphery
Child terms with annotated genes: lamin filament (5)
Aspect: cellular component
Evidence codes: IBA biological aspect of ancestor; IDA direct assay; IEA electronic annotation; ISO sequence orthology; ISS sequence or structural similarity

Genes annotated directly (10):
- Nup35 (nucleoporin 35): located in, IDA PMID:15703211
- Efcc1 (EF-hand and coiled-coil domain containing 1): is active in, IBA
- Lmna (lamin A/C): is active in, ISS; IBA; ISO | located in, ISS; IEA
- Lbr (lamin B receptor): is active in, ISO
- ENSRNOG00000063631: located in, IEA
- Cask (calcium/calmodulin dependent serine protein kinase): located in, ISO
- Lmnb2 (lamin B2): is active in, IBA; ISO
- Stx1b (syntaxin 1B): located in, ISO
- Lmnb1 (lamin B1): is active in, IBA; ISO | located in, IDA PMID:16950509; ISS; IEA; ISO
- Prr14 (proline rich 14): located in, ISO

Genes annotated directly: located in, IEA; ISO (4):
Rnf220, Suv39h1, Hlcs, Pcna

Further genes annotated to more specific terms (2):
Eif6, Narf
